jasmonic acid and ethylene-dependent systemic resistance, ethylene mediated signaling pathway
Arabidopsis thaliana, Gene Ontology annotations

The series of molecular signals mediated by ethylene (ethene) involved in jasmonic acid/ethylene dependent systemic resistance.

Identifier: GO:0009871
Synonyms: ethene mediated signaling pathway (jasmonic acid/ethene-dependent systemic resistance); ethylene mediated signaling pathway (jasmonic acid/ethylene-dependent systemic resistance); jasmonic acid and ethene-dependent systemic resistance, ethene mediated signaling pathway; jasmonic acid/ethene-dependent systemic resistance, ethene mediated signaling pathway; jasmonic acid/ethene-dependent systemic resistance, ethene mediated signalling pathway; jasmonic acid/ethylene-dependent systemic resistance, ethylene mediated signaling pathway
Parent terms: is a ethylene-activated signaling pathway; part of jasmonic acid and ethylene-dependent systemic resistance
Aspect: biological process
Evidence codes: IMP mutant phenotype; TAS traceable author statement

Genes annotated directly (3):
- EIN2 (NRAMP metal ion transporter family protein): acts upstream of or within, TAS PMID:11418339
- ETR1 (Signal transduction histidine kinase, hybrid-type, ethylene sensor): acts upstream of or within, TAS PMID:9191038
- GLIP1 (GDSL lipase 1): involved in, IMP PMID:16126835
